TRIF-mediated Programmed Cell Death
Homo sapiens, Enrichr library Reactome Pathways 2024

Set type: genes taking part in a curated pathway
Resource: https://reactome.org/download-data

Genes (9):
FADD, RIPK3, TLR4, TICAM2, RIPK1, CASP8, CD14, TICAM1, LY96
